# Foxc1 (forkhead box C1)

Organism: Mus musculus
Source: ChIP-Atlas target genes
Method: ChIP-seq peaks within 1 kb of the transcription start site, averaged over public experiments; at most 1,000 genes are listed

Genes ranked by mean peak score (345):
Zfp212, Bcas3, Atxn7l1, Tspan4, Septin7, Tbx3, Smo, H2-T24, Tmem259, Fcho2, Zfp282, Wdr48, Slco2a1, Peli2, Tbc1d15, Etv5, Taf4, Gsdmd, Klf7, Ninj1, Nudt5, Cdc123, Max, Arnt2, A530016L24Rik,
Ate1, Lin52, Aldh6a1, Trerf1, Hdac7, Fhod1, Otud1, Nub1, Dhx37, C5ar2, Trim14, Cog3, Furin, Fhl2, Pag1, Clk1, Inppl1, Herpud1, Nme6, Ndufs8, Kiz, Snx29, Cep120, Tor1aip2, Tor1aip1,
Atp5mj, Hibadh, Por, Psmf1, Agrn, Hic1, Ubald1, Marchf2, Yipf4, Podxl, Adipor2, Sec23ip, Grk5, Ubxn6, Hdgfl2, Ndufs1, Eef1b2, Xpc, Cox20, Ppp1r15a, Plekha4, Nr4a1, Hspbp1, Btbd8, Slc41a3,
Zfp945, Amfr, Uso1, G3bp2, Rfx8, Atg12, Ap3s1, Chic2, Pot1a, Sbf2, Ric8a, Bet1l, Cdsn, Cldn15, Nfatc3, Slc29a1, Tbrg4, Tnrc6c, Ten1, Acox1, Irf8, Txnip, Taf4b, Nfe2, Tmem71,
Mon1a, Aatf, Lonp2, Kif20a, Brd8, Rassf1, Gatad2b, Arih2, Cd302, Mrpl34, Isy1, Tram1l1, Nr1d2, Kansl1, Ndrg2, Pi4k2a, Txnl4b, Dhx38, Hexim2, Ciao3, Slc46a3, Nfatc1, Ctdsp2, Ccn2, Atp6v0e,
Zfp975, Ubald2, Taf6l, Grpel1, Marchf5, Cpeb3, Akt2, Tfap4, Grk6, Cnnm3, Fam20b, Marchf6, Tjap1, Lats2, Vps13b, Thap4, Atg4b, Neurl1a, Fbxl3, Pop7, Crebl2, Oser1, Ggnbp2, Zeb2, Alyref2,
Nbr1, Lmo4, Chchd2, Brca1, Epm2a, Dnajb4, Lrrc20, Prpf38a, Orc1, Rplp0, Nfatc2, Iba57, Pdgfra, Acbd5, Zfp874b, Trim34a, Inpp5k, Elk3, Vrk1, Mdfi, Gfus, Pes1, Casp4, Ier2, Gm51573,
Ccne2, Ezh1, Cbx8, Msh5, Dek, Ccdc28a, Amn1, Tusc2, Gm50457, Gas1, Zfp13, Sf3a3, Nsmce4a, Gna14, Sox12, Fam53c, Ttc33, Slc25a36, Dusp15, Mrpl44, Nr2c2, Clpx, Ccz1, Hbp1, Rgp1,
Gba2, Prcp, Gtf2a1, Tbx2, Man2a1, Wrap53, Trp53, Pheta2, Cradd, Map3k8, Tsg101, Sgk1, Map7, Plat, Pard3b, Notch4, Myo10, Med23, Mcmbp, Cox6b1, As3mt, Pmpca, Entr1, Klf4, Ilf3,
Rmnd5a, Klf9, Wwox, Tnfsf18, Mtmr14, Miso1, Rnf139, Rnasek, Mrpl17, Eeig2, Plekha3, Tbl3, Pik3ca, Phlda1, Pim1, Wdr53, Tpgs1, Tas1r1, Rae1, Rab20, Pla1a, Nol9, Fbxo45, Dmxl1, Batf,
Abhd4, Cr1l, Psen2, Tut7, Polr2a, Ppp2r3a, Dux, Uhrf2, Serpine1, Prdx6, Nr2f2, Ndufaf1, Mcm7, Ap4m1, Naglu, Hmgb1, Tmed10, Ehmt1, Ramac, Son, Il4ra, Gm9758, Zbtb25, Zbtb1, Micu1,
Pierce2, Ccpg1, Xpo7, Tcf7l2, Pakap, Sh3d19, Mrnip, Yipf2, Tpcn2, Timm29, Lysmd2, Lonrf1, Fgl1, Dguok, D2hgdh, Atf6, Gm21190, Maz, Pde4b, Dennd6a, Zhx3, Ttc41, Rnf149, Angel2, Mbnl2,
Ing1, Zfx, Samd4b, Lrp1, Gmfg, Frat2, Eola1, Eif1, Eef2, A330070K13Rik, Tcp11l2, Mef2d, Fzd7, Wnt5b, Unc50, Rcc1l, Coa5, Samtor, Bri3, Stk11, Trim44, Mrtfb, Knop1, Iqck, Spata31e2,
Vamp8, Mpc2, Dcaf6, Cimip6, Letm2, Elobl, Zfp524, Fiz1, Vps26b, Ncapd3, Ubn2, Nynrin, Sqstm1, Hp1bp3, Ddx17, Sfi1, Gli2, Pgr, Myh7, Nedd9
